OVOL2 (Homo sapiens): relations recorded in MSigDB transcription factor motif sets

OVOL2 has its expression controlled by AR; CEBPA; E2F1; ESR1; ETS2; FOXA1; GCM1; HNF1A; LEF1; MAZ; MYB; NF1; NKX2-1; PAX4; RFX1; SP1; SPI1; TCF3; TFDP1; ZEB1; ZNF384.